GO term: (R)-2-hydroxyglutarate-pyruvate transhydrogenase activity
Species: Saccharomyces cerevisiae S288C
Database: Gene Ontology annotations
Description: Catalysis of the reaction: (R)-2-hydroxyglutarate + pyruvate = (R)-lactate + 2-oxoglutarate.
Identifier: GO:0099615
Synonyms: (D)-2-hydroxyglutarate-pyruvate transhydrogenase activity; D-2HG-pyruvate transhydrogenase activity; R-2-hydroxyglutarate alpha-pyruvate transhydrogenase activity
Parent terms: is a (R)-2-hydroxyglutarate dehydrogenase activity
Aspect: molecular function
Evidence codes: IDA direct assay; IEA electronic annotation; IMP mutant phenotype

Genes annotated directly (2):
- DLD2 (D-lactate dehydrogenase): enables, IEA
- DLD3 (D-lactate dehydrogenase): enables, IDA PMID:26774271; IMP PMID:26774271; IEA
